# septin ring organization

Organism: Schizosaccharomyces pombe
Source: Gene Ontology annotations
Aspect: biological process
Evidence codes: IBA biological aspect of ancestor; IDA direct assay; IMP mutant phenotype

Control of the formation, spatial distribution, and breakdown of the septin ring.

Genes annotated directly (3):
- mid1 (anillin-related medial ring protein Mid1): involved in, IMP PMID:15385632; IBA
- mid2 (septin ring organizing protein): involved in, IDA PMID:12654901; IMP PMID:12668659
- scd1 (RhoGEF Scd1): involved in, IBA

Further genes annotated to more specific terms (2):
- spn2 (septin spn2)
- spn3 (mitotic septin Spn3)

Identifier: GO:0031106
Synonyms: septin ring organisation
Parent terms: is a septin cytoskeleton organization
Child terms with annotated genes: septin ring assembly (2)
